Organism: Homo sapiens
Source: Harmonizome dataset HPA Tissue Protein Expression Profiles (part 1 of 2)
Set type: tissue
Association: protein-tissue associations by differential expression of protein across tissues
Measurement: protein expression by immunohistochemistry

High expression (1872):
SPTA1, PRTN3, KNL1, CFAP36, PREPL, EFR3B, C1R, BLK, RNF151, MFSD2B, STAT3, TMSB4X, SERPINA1, ALKBH2, RTL8B, RTL8A, RTL8C, ORM2, TREM2, VPREB3, POFUT3, ZNF589, P2RY13, GPR84, VRK1,
CXCL12, MS4A4E, CHIT1, CCNB2, TDRD9, TMEM177, ERG, GRM4, SRP68, ERCC2, ST3GAL4, LMTK2, PKHD1L1, MAD2L2, TRMT13, IL1RAP, PRSS42P, DTL, MAS1L, P2RX5, SLITRK4, MCM5, BIRC3, STRN4, TFRC,
FTH1, PAG1, ZNF717, G6PD, BSN, USP5, FTMT, PDCD11, TRADD, GRIK3, PHF19, ADD2, ANKRD52, CAND1.11, RPP30, NME9, SUSD3, TRIM50, MAP3K9, LDHB, PARD3, IRS1, TYMS, ARAP2, RFC5,
LAIR1, HOOK3, FLNA, ACTR3C, RNF6, BSX, VRK3, WDR36, RPS8, NFATC2, CTSW, SCIMP, RPL3, CNKSR1, MCM10, LRRC74B, ERI2, MKRN1, AGGF1, CXCL13, DUT, MSH6, TCEAL7, LIPI, ADAM7,
GIMAP5, RHEB, RAD21L1, CKLF-CMTM1, LILRB5, CATIP, TRIM5, HPR, RPL9, NSD2, ZNF446, ARID3A, C16orf96, ZNF804B, TLX2, VPS9D1, CDK6, TTC8, HJURP, FAM151A, HIF1A, ZNF10, KIF3A, SKI, HAGH,
ATOSB, PLAA, HGH1, TK1, SLC66A2, DLGAP5, ANLN, RAB4A, PROX2, NSG1, ZNF394, KCNRG, TRIM21, CRYBA2, REPS2, ZNF267, SLC26A1, DLX6, CYTH1, ITGA2B, PF4, ELANE, SMIM9, GYPA, PROB1,
GATA1, MAGEB5, SELP, WDR87, RHBDL3, TSSK1B, DRAP1, SH2D6, SPMIP9, UBE3D, TNFRSF10C, PARP4, ACADL, TLN2, VCL, POLR2C, PGD, PNPLA4, PPIB, FSBP, CCDC175, FGR, CACNB4, LDB1, SEC62,
GPATCH2L, FCER1A, SIGLEC8, PPM1A, ST3GAL5, PPBP, LINC01547, HEMGN, LOC149684, MEIG1, MBD3, CRADD, RNASEH2B, CEBPE, ADM, ALOX15, RNF11, LOC102725415, ZFAND4, CTSS, HEATR3, MEAF6, WAS, ZNF419, MCF2L,
OGFR, CXCR1, CXCL11, PROS1, SIGLEC9, MAP3K10, DENR, MANEA, CLC, FBXL3, MMP8, CAMP, OR51A7, SLC2A14, RNF7, DEFA4, GNLY, RAD17, STRC, GP1BA, TAL1, KMT2E, H1-8, C11orf68, OPTN,
LITAF, MSN, ROBO2, NPPC, PPP4R4, ITGAE, TPSAB1, CPA3, SATL1, TPSD1, MAJIN, CMA1, SELE, PF4V1, CD209, SLC10A5, NDUFB8, CLNK, VWF, SPSB1, GRK2, CTSG, S100A12, C4BPA, OR7C1,
PIGF, GLI3, PHYKPL, KLK7, LAX1, SOCS4, F13A1, ZNF415, UTY, PRG2, PEAK3, LRG1, MIR646HG, INTS6L, MBNL1, DEFA1, PSORS1C2, TRAPPC2, CLEC11A, CD93, CERS6, KCNH8, GCA, TPX2, GPRC5A,
THUMPD1, MMP9, OR4F21, CAPNS2, CELF6, TBX21, OR4F3, MPO, PFDN4, GMPS, GFPT1, CD14, IFIT1B, HEYL, EPHA4, PADI4, FAM209B, TLR4, VEGFB, ADCY9, PYCARD, TBXT, PGLYRP1, SLC16A4, IGSF5,
AHSG, HK3, NCF2, FCN1, TREML1, GZMB, DDTL, LTB4R, SIGLEC5, MKI67, TRPC4AP, CCNB1, TYROBP, EZH1, SSTR4, ATG2A, MTPN, NUP88, TMEM178A, RNF212B, MYO1F, SLCO6A1, COX20, TRIM39, CA1,
RCAN2, DEFA1B, TAS2R41, ASPHD2, BEND2, HTR3E, CDKN1B, NCF4, HBA2, CHP1, KANK2, EPX, SEC16A, SFXN4, ZNF79, LHX9, REXO1, MSR1, TSPAN14, ANK1, LOC100509457, CCNE2, SMIM29, MNDA, BEST4,
ACCSL, CRIM1, BMI1, SND1, SPIC, LRRFIP2, CDA, GRIA1, CCDC136, CD163, TAGLN2, SHMT2, SLAMF7, MMP24, DPP7, ZNHIT2, TMEM51-AS2, VWC2L, HHEX, TSFM, RO60, MYO15B, ZNF182, NFAM1, PCDHB8,
FCGR3A, KIF4B, KIF4A, CYBB, SPIN3, FCGR2C, CD4, ZNF366, P2RY12, KLRB1, ANKRD1, RCAN3, CHURC1-FNTB, PRG3, TGFB1, GABRG3, MOGAT3, NAA10, COL6A6, RAC3, ELMO2, APBB3, IL2RB, DPYD, CCNK,
SSR4, P2RX1, CAP1, RFX7, FAM181A, KLF1, MCEMP1, ATP10D, ZFPM2, ACTR3B, TMEM161B, CALR, EXOC3, AVEN, HBA1, CIMAP1C, MAP4K1, FCER1G, ZFP62, TTC9, CACHD1, PYGL, PGAP6, PCDHB5, IRF4,
BIN2, UFSP2, ETV7, BCL9, SLC25A39, SMCO2, MIR637, GALNT18, LRRC58, DCX, CD80, ADGRD1, PLCG2, LTBP1, HMGXB3, PLXDC1, PRC1, RYK, CD36, NAT9, MZB1, LY6G5B, TRAT1, TNFSF11, LYSET,
VPS8, BNIP2, CCL2, SPOPL, ITGAM, PSTPIP1, LCN2, PIGS, PLEKHA2, ZNF692, GMIP, ZFP37, RFC1, DNAJC15, MCUB, ALOX5AP, WDSUB1, GP9, PLCH2, FGA, TOP2A, ACTR3, IL6, KBTBD2, TMEFF1,
TMEM14EP, CD83, PPFIA1, ACTN1, PITX1, SPN, CD3E, MFGE8, NOC2L, TSLIG1, HOXB4, TLR8, CNBD1, ICAM2, CD68, CAB39L, STOM, DIDO1, CYP4B1, CLCF1, FAM110A, KCNMB1, RPTOR, CCDC102B, MGAM,
FRMPD2, DTWD2, STK10, KCNK5, OOSP1, RSU1, GLIPR2, MC4R, EIF1AD, ATAD2, NPS, ITGB2, TARS3, CACNA1C, ST6GALNAC2, ARHGEF4, HSPA14, PAX5, SMN1, CD3G, ETS1, BCL6, ORM1, KIF26A, CLEC4D,
BST2, RHOG, CUEDC2, SH2D3C, IBTK, ARHGAP4, CLEC12A, EDARADD, RASGRP2, NEK11, PRODH2, SERPINB7, SPTB, ASB7, SERPINB1, CD180, SAMD10, USP1, EPO, CYTH2, NUP54, PDSS1, SRGN, FRMPD3, IKZF1,
SLC25A29, VPS4B, UBE2R2, PHLPP1, TLN1, ANAPC10, DOCK5, MIA, ORC6, SMAD4, ARHGDIB, OTOA, NSMCE4A, ZEB2, KCNH1, ANKDD1A, CRISP3, PPIA, APOL2, RAPGEF6, C8B, MFSD11, BBS7, CR1L, BTBD6,
IRF5, CEBPZ, DOCK2, MTCL1, SNORA67, CMTM5, ARRDC2, CTDNEP1, ADO, CXCR2, NCF1, PTPRC, FYB1, NEUROD1, EBF2, TTC28, KLF6, ATG16L1, PEDS1, CD300C, AHSP, KAT14, CD99, CCDC62, LECT2,
TBXAS1, CALHM6, MAP3K3, TMEM145, RIMBP2, ZCCHC10, ELFN2, LCK, CLCNKA, CLCNKB, FGG, TF, CELF2, SPMIP7, FOXN1, ADGRE5, EDN2, FABP4, SMYD4, FGL2, CADM2, NID1, HBB, CDADC1, LURAP1L,
FMNL1, FAM228B, HCST, MEF2B, VTN, CDK19, EXOSC5, NUDC, DLL4, HBQ1, FNBP1, PSG11, GZMM, SMCHD1, PKLR, LARGE2, ZNF706, MAT1A, ICAM3, CABP4, CFAP58, LYZ, SIGLEC1, RUNX2, GIMAP4,
SGF29, PTGES2, POF1B, ACBD3, NALF2, NOVA1, LRFN1, RNF182, PAF1, SERPINA7, CPNE2, PLEKHG5, FAR1, GINS4, HNMT, FGF13, SNAPIN, KCNAB2, IL12B, HCAR3, HCAR2, DPH2, GATA6, DNAJC5G, CCDC71,
PABPC3, SLITRK5, SPOCK1, APBB1IP, KIAA0319L, POGLUT2, PP2D1, XBP1, PREX1, GPR39, AIRE, TASL, ANO3, PCDHGA1, FANCI, TBX3, CYBA, RESP18, STRA8, ZNF221, KIT, LYNX1, ANXA11, PPAN, TLCD3B,
CEACAM3, ELK3, ING1, EHBP1L1, TUBAL3, RPS6KA6, AHCTF1, ARMC5, EMC1, LY6G6F, CORO1A, BMP8A, FCRL1, MAP3K7CL, GJA4, PADI2, ALPL, OR13D1, ANKRD53, RFC2, SHANK1, SKAP2, NCAPH, ARPC3, B2M,
MMP19, ADGRG1, TRIML2, PLEKHO2, KIAA1549L, ZNF292, RHBDF2, TBC1D2, CBX4, LTF, DNMT1, BCL2L1, PRKACG, RAB33A, GTF2A1, RNF112, XKR7, EVL, GRN, ZFYVE27, ZBTB34, SLC39A4, S100A4, ZFP57, LY6G5C,
USP16, BAZ1A, PSD, TMEM11, S100A8, CNPY3, ZKSCAN3, ZKSCAN4, MAPKAPK5, ITGB3, ELP6, STOML3, OSBPL8, ARHGAP27, FAM227A, CP, C19orf48P, PARP10, PHGDH, HCLS1, MS4A2, PLAAT1, CCDC43, ADA2, KNOP1,
GSTCD, RAG2, ANAPC2, SRY, FOXN2, LYRM9, DIP2C, SLC60A2, TMC8, PRAMEF7, PRAMEF8, IL31, STX11, F5, RAB3IL1, SLC30A10, TMEM203, LCP1, FBXL13, FGD3, AIFM2, STAT1, PDIA6, TPM1, STS,
COQ6, HSD17B13, LEF1, TSGA13, MCM3, MIB1, CCR2, OR2A42, OR2A25, OR2A1, OR2A4, RNASE2, CENPM, OR2C3, OCSTAMP, EIF4ENIF1, TMPPE, LOC101928327, NXN, ZNF462, LY6G6C, NXPH1, LEFTY1, FUT4, BCL2L13,
LDAH, ZNF397, SESN3, MAFG, SETD5, RHPN2, GPX4, GFI1, SGK1, ST7L, SHISA7, TRIM31, CMTM1, ARHGEF6, FSD2, XKR6, KIF20B, CASP3, TRIM33, SERPINB9, MST1, DNAH6, SETD4, SP140, CNEP1R1,
ASTN2, SLC2A3, EVI2B, GTPBP1, LEFTY2, MAGEC3, GART, SERPINB8, NFKBIZ, CEACAM6, ZNF396, SIRPA, MIR3064, DXO, TMPRSS4, KPNA5, SOX6, ADAMTSL2, SLC6A11, HS3ST5, CXCR3, SLC34A1, SGIP1, ALB, GRAMD2A,
FZD8, KRT36, ADCY7, SLC37A2, CD151, TGFB1I1, MMRN1, SUSD1, AUNIP, ZFPM1, RPL28, EID2, IPO8, MCM2, TACC3, LGI3, IGF1, MGAT4B, SPAG1, CLDN22, SUZ12, PLA2G6, GNA13, GLYATL3, NHLRC2,
CNTLN, PMS1, ZNF280C, RPUSD3, SMARCC1, S100A9, PUS3, MYF5, PRSS23, RUNDC1, ZNF626, ZDHHC6, VCF1, IL7R, UFSP1, RAD51, INPP5D, H4C3, H4C12, H4C8, GAS7, SOS2, TGIF1, SELL, KLC3,
UNC45B, GSN, CCND3, ZNF324B, CDCA8, PXN, SLBP, CORO6, ST8SIA6, RUFY3, BNIP5, AIF1, NUCB2, PKP1, CCNA2, OTOP2, ASPM, CHAF1B, GRK7, HHAT, LPA, TPD52L2, RAB31, EPB41L5, SLC41A3,
CPN2, SPMIP5, RPAIN, TTLL13, DNAJC1, LRCH3, CD19, STAU2, SLC25A6, SLC25A5, SLC25A4, MACIR, IL20RA, FYCO1, ZNF112, TTC9B, PIK3R4, SCHIP1, ANKRD44, CYSLTR1, MORC2, TRAF5, DSN1, IL1R2, AGBL3,
CLDN12, FCER2, MS4A3, MARF1, EDRF1, TMEM248, PPP1R21, CBL, MLF1, HLA-DPB1, PI4K2B, SPAG5, LOC102725513, FAM131B, APBA2, EPCIP, THAP7, CXCR5, TMX3, IMPDH2, AGPAT5, PAPSS1, ACTR2, TBKBP1, KMT2D,
DDI1, ERP44, COLCA1, RNASE3, STMN1, CDC42SE1, DDX21, VPS26A, PPM1L, SERINC1, ALG1L1P, DOK4, ANXA3, LOC102723475, LYN, DPEP2, TMC1, GATAD2A, CARD6, KLHL26, OR8D1, LTBR, TGIF2LY, PTPRJ, LCP2,
RPN2, IL16, GNAZ, CDK2, CEACAM19, LBR, DOCK8, DSCR4, PGS1, CHIC2, CHIC1, ASB10, OR2K2, SNCA, AADAC, MAGI2, SPSB3, ARHGEF1, CPSF4L, RNF126, SIRT1, SLMAP, CT62, SNAI2, HOATZ,
DMAP1, LRRC20, LRRC3B, IGSF6, ZAP70, BTBD3, IL15, ENSA, PSTK, UBE2D4, UBE2D2, UBE2D3, UBE2D1, RASAL2, LNP1, RAC2, KCNN2, USHBP1, MGRN1, GRHPR, CAPS2, CHAF1A, ARHGAP32, COPRS, TMED8,
TAMALIN, RPS9, HRG, SIM1, DCK, IFITM3, IFITM2, CENPE, SLC22A16, ELOVL2, H1-5, RAP1GAP2, NR2C2, TCL1A, FPR1, MARS2, DOK2, TYMP, RMDN1, ZNF619, TKT, PLSCR5, ARL13B, GOLGA6L2, BTBD9,
CD5, MCM6, MAPRE2, ELF2, B3GALT1, THADA, VSTM1, GUCA1B, GATA2, UCHL3, FHL5, RGCC, BMX, ZFPL1, TAX1BP1, CORO2B, SOS1, TSC22D4, RAC1, CEBPG, F3, PRPF38B, TNFRSF13C, ARHGEF2, BHLHE23,
MYOG, HAUS6, CCDC89, TNRC6C, TMX1, DNAH1, RAPSN, RBM7, MFSD6L, RMI2, PGM2, SAMD15, ARFGAP2, EPRS1, ANKRD6, EMCN, INSYN1, CD79A, RABL6, GPR157, NAALAD2, ABI3, DZIP1L, FMO1, IRF8,
MASTL, MAML3, CCDC171, TCIRG1, ARHGAP30, KIF5C, CYB561D1, VPREB1, MS4A1, C9orf40, NPHS1, NUSAP1, STARD8, ZNF227, DNAJC19, SLC27A4, ZNF669, PPIP5K2, CBX8, TMEM8B, YBX1, NLK, RIOK2, BOLA1, BEX4,
COMMD3, CD33, PKD2L2, MCM7, ZYX, HCK, GOSR1, FGF18, FBXO45, VAMP7, IL36RN, B9D1, RNF144A, SWAP70, MAFF, ZC3H13, E2F1, NUDT13, HHIP, SEPTIN6, SEPTIN11, RAB2A, SEPTIN8, LRFN2, ZNF777,
CDKN1A, PLEK2, ARG1, ATP8B3, KLHL38, WDR12, SLC17A5, PID1, SYNE1, FCGR2B, GEMIN5, PXDN, COLGALT1, CASP5, LMO2, PFKL, CCDC124, EAF2, DNAJB7, NT5E, SIM2, TNFSF14, RAB25, PKHD1, KCNQ3,
IFI44, TRIM15, RASSF4, DUSP22, RP2, GJD2, NKX1-1, NKX1-2, POLR3K, CFAP77, MTURN, NOP16, SUGCT, TXNDC5, AFF2, POLD3, TTLL4, PIP5K1A, PRR15L, IFIT2, TCTN2, ANXA1, SH3KBP1, AQP1, SNX4,
NOP58, GAN, SIL1, ZFP36L1, INSRR, RNF26, GOLIM4, GAB3, CASP10, CD69, LTA4H, ZKSCAN8, KLHL42, SPC24, ZCWPW2, GLRX5, SPACDR, ZNF684, ARID1B, PHLPP2, APAF1, LAGE3, PHLDB3, SREBF2, ROCK1,
CAVIN2, TMC7, NOD2, MAP1LC3B2, MAP1LC3B, IRAG2, KDM6A, CSTA, HPF1, MPHOSPH8, PLEK, CHMP2B, PCP4, HGSNAT, CAPN13, STK3, FETUB, PROCA1, TRIM22, CTAGE1, IL4R, PRMT7, H2AX, RIPK4, VIM,
PLCB2, ATG4A, PCNA, SLC20A1, SLCO4C1, RABGGTA, SMARCA5, RNF113A, COG1, CDH11, CAMKK1, BSCL2, C1orf105, CYRIB, RACGAP1, NACAD, DHRSX, RNF13, DPF2, ACAD9, CYTIP, SLC25A25, PSMD5, MYLK4, TFDP1,
DDX53, TAF4, NCBP1, SPATA9, KIF11, NANOS1, SYK, CDKL3, CDON, NDUFAF3, ULBP3, CRELD1, PLAAT5, PSMD7, THAP9, RASA3, SLC15A3, EZH2, ESPNL, IL1RAPL1, RPS20, RAB27A, PRSS35, TMBIM6, ABHD3,
PRDX2, SLC39A14, PUSL1, LARP1B, ZFYVE28, UGGT1, ZBTB7B, NTRK3, STAC2, PRKAB1, DRC4, DAAM1, KDM1A, ICAM1, DSE, FNDC4, RTCA, MYO18A, NCOA3, ARHGEF11, SLC31A1, CDHR1, OLR1, WDR33, SETD7,
CCL21, DHFR2, TDRD7, ZDHHC16, TMEM198, CST8, IL27, PLK1, WDR7, ZNF318, BIRC5, TRNAU1AP, LRRC2, CRISPLD2, HMX2, LOC102723788, GFI1B, KCNH7, SPINK6, TMBIM1, LOC100506403, HBD, LOC101929618, PSMD11, TRAF3IP3,
PTH1R, CBX2, CDV3, CD72, ARLN, NIM1K, CEP120, HBE1, C1orf56, HBG1, RTTN, DNAJC13, TNNC2, MYSM1, FHIP2B, KIF2A, RNF141, RRAGC, NHSL3, MTHFD1, HLX, ARL10, FES, TIMM17B, GLT6D1,
UBR7, TESK2, RPL12, TMEM123, RFNG, CCNT1, PORCN, TTC21A, FAM221A, FCAR, NCKAP5, CDC27, SRR, IL17RC, RASSF8, EDC3, SLC5A12, STIM2, PDK2, SNF8, HPGDS, CCDC126, EPS15L1, LDB2, ZNF649,
CSTF1, GCM1, BABAM2, TOR1A, HLA-E, PTPN14, IRX1, ME1, FAM135B, ISG20L2, SUB1, LY86, SLC8A3, CYP7B1, KIF17, BPIFB6, KCNJ4, ALK, CD8A, POU2AF1, NFE2, AANAT, LOC100996809, SPI1, GPC6,
AJAP1, TPRN, ANGPT1, SPAG16, VMA22, SREK1IP1, LAMP5, ESS2, ERAP2, UBE2M, GRM5, LOC102723386, LOC102724705, MIR9-1HG, FN1, FNTA, ZBED8L, ZBED11, PFN4, REXO2, C14orf119, AXIN2, CDKN2D, PZP, ITM2A,
WHAMM, LSP1, QSOX2, TM7SF2, RELA, VIT, MYDGF, RSF1, MYO5C, ADAM8, HSBP1L1, USH1G, CD247, ITGAL, PON2, PDZK1, PRKCD, FGFR3, LAT, SSR3, SPATA17, PAOX, ZNF235, QRSL1, STK11IP,
SLC30A9, ITIH4, DRC11, SLC35B2, FBXO7, RUBCN, CD2AP, CA3, CHMP7, UMAD1, TXLNA, SERINC5, PPP1R18, SNRNP25, XPO1, ENPEP, CDK4, CYCS, SPIDR, CPXCR1, BAP1, CCDC87, BORCS8-MEF2B, ATP13A2, AURKA,
TNFAIP3, CACNG7, CABP1, TRIM23, RAB3GAP1, PEBP4, GRIN2C, LPCAT2, BTK, TEKT5, UNC5B, SDHAF2, PLEKHA3, LAMTOR2, HEBP1, RNF19A, FBXW4, BIK, ADAMTS10, SMC1A, THAP12, RALB, CRB2, STX2, MEST,
GRB7, CT83, WEE1, NAA15, ADI1, TGFBRAP1, QSOX1, MAB21L3, MSRA, PPP1R9A, SMIM21, ELOVL7, TPCN1, TMEM131L, CILP2, INKA1, GASK1A, FCMR, TNK1, PLAT, MTNAP1, TREM1, CNNM3, MRPS7, DENND1C,
NEXN, NHLH1, SRMS, EFNB1, SYMPK, SYNJ1, RCSD1, RITA1, TIMM44, DSCC1, BBOF1, ARHGAP45, SYPL2, ORC3, GPX3, AKNAD1, HCRT, CDCA3, HAP1, TRIM4, LIG3, INCENP, SPCS2, METAP2, SUMO3,
PARVA, COPA, TIPRL, MYNN, REPIN1, DPY19L1, MRPS17, RPS6KA3, WSCD1, CCNYL1, UPF3B, CREB3L2, PI4KA, CD38, C4orf36, COL20A1, OR2AE1, LOC102725520, PRKG1, UBE2K, SERINC2, CRISP2, GPALPP1, MOSPD2, CRELD2,
C1QTNF9, C1QTNF9B, SAMHD1, TANC2, SPATA21, ORAI3, TRAF1, MPL, LYSMD4, ERMAP, DYSF, CCDC117, TAGAP, FRA10AC1, SLC25A1, ZNF155, PLEKHF2, HEG1, B4GALT3, ART5, IFITM1, DEPDC4, PLAC8, ATRX, LTAP1,
USP9X, CST7, RRM2B, SH3BP2, TMEM176A, BRWD3, COL25A1, MAPK13, LMTK3, OBSCN, CD44, CALCOCO2, MATCAP2, MEF2C, ORC4, UCP2, GCNT2, FXR2, PHF3, PPP1R16A, KIF14, ZNF143, FXYD5, RPS4Y1, RPS4X,
CCDC160, POLA1, ZBTB3, ZSCAN12, LARP4, TMTC2, CRYBG3, RLIM, IL18, TTLL12, LRP5, BUB1B, IL17RA, IPO5, FHAD1, TIMD4, CST11, AP1G2, UNC50, FIGN, PTTG1IP, C22orf42, DDIAS, PLBD1, ABI1,
ARRDC4, UBE2C, KANSL2, TCF25, CYB561, ZC3HC1, POLR2A, GTF2H1, RTP4, ATF7, TRA2A, C5AR1, TMPRSS3, PTGS1, TRAF6, KIAA1191, TMEM266, TENM2, LYG1, ECM1, SSH3, SSC5D, MTMR11, TEX261, DHX38,
NAV1, TBC1D19, C2CD4B, AGFG2, RAPGEF5, RGPD1, IP6K2, CYP2R1, MFSD2A, VPS28, C21orf140, RPL38, GTF2F2, FSTL5, THEM6, FNDC3B, TSPAN33, CBR3, TTLL3, HEMK1, POPDC3, OR2Z1, NRCAM, ZNF473, LIPA,
TXNDC11, RTN4RL1, PLP2, NADK, ERGIC1, RFPL4AL1, RFPL4A, LSM6, HBS1L, TVP23C, TVP23B, ATP6V1A, ZNF524, CDC20, CAPNS1, NFYA, PIK3IP1, HELLS, ARHGAP25, STX5, EFHD1, NINL, MYO1G, NFATC1, ARHGEF10,
C12orf76, DNAAF1, LRRC28, NUTM1, NCAPG2, STAT5A, SLC22A23, HDLBP, PDIA4, PLEKHM1, PINK1, ASCL4, KCNJ3, CYB5D2, FEN1, CPOX, CARMIL2, ASTL, HMOX1, ARHGAP42, PRRC1, FOXD3, KCNH5, TSTD1, SUSD5,
CHRNB3, VAV3, SOWAHB, NFE2L2, DMTN, TTC22, RPS14, CCT5, EPS8L3, BRIX1, TPD52L3, ETV3, ENTPD1, PPID, AOC1, OGFOD3, ANP32E, UBQLN1, SEC13, RAB27B, ITGB1, FGFR1OP2, GGH, SLC2A5, HSD17B11,
UTS2B, GDPD2, P2RX2, EFCAB3, SLC25A16, CPVL, MTDH, SLC16A2, DYM, MSMO1, ADGRF1, STRADA, CALM2, IRF7, HAT1, CMTR2, SPON2, GLIS1, POLR1G, MIR1915HG, CMYA5, ERLIN1

Low expression (2275):
OAZ1, DNMT3A, DNAJC12, UBE2U, CNOT1, STARD6, ATP6AP1, NLRP13, ZW10, CATSPERG, AKAP8L, NMT1, SPRY4, DNAJB4, NDUFB5, NDUFS5, SRPK1, GTF3A, BAIAP2L2, DRG2, KCNJ10, MTRES1, SAC3D1, MIB2, ZNF250,
HSPE1-MOB4, HTR5A-AS1, LIMS4, LIMS3, LIMS1, PRXL2A, PCNX4, ERCC3, OPA3, DEAF1, INTS8, GPCPD1, FERMT2, ARRDC1-AS1, BNIPL, SGTA, DIMT1, TMEM39A, RETREG3, HAPLN3, MIGA1, MMS19, MYO1C, HOXB7, STK33,
SMOX, TMEM120B, TENM1, SLC38A11, CTXN1, NIF3L1, SLC25A24, AKTIP, ZBTB5, FAT1, PEX2, ST8SIA4, NSMAF, NPIPB15, MIPOL1, ENTPD2, SIGMAR1, MAMDC4, DMTF1, SCN4B, CCDC170, MPV17L, OSBP2, INSR, CTPS2,
DBNDD1, SUSD2, CYB5R3, MATCAP1, SLC39A9, BMP6, COX6B1, NAA25, CDH20, INTS6, SIRT5, AP4S1, FHDC1, NADK2, PPP1R14B, SDHB, GLUD2, NUDT15, TM9SF4, SLC15A1, NUDT14, ASCC1, CXXC1, ATP5PD, GLUD1,
ATP5F1D, SGMS1, FAM120AOS, MALSU1, USPL1, LHX6, OR10C1, ZNF217, PSMD8, ETV4, PDZD8, CREBBP, LEMD2, TELO2, LRRC66, COX18, ADK, CD200, ZNF81, TTF2, NOMO3, DAP3, NDUFA5, ZAR1L, OTULIN,
SRM, C1orf162, CBX7, ADGRG4, ZNF548, PTPN3, TMEM176B, FAM3B, GLTP, RAB22A, HYLS1, ANKRD17, KCTD13, SPATS2, AACS, NPHP3, HSPB8, ODR4, HERC3, CYP27A1, NPIPB11, KDM4E, NRK, BIVM-ERCC5, HADHB,
FAM151B, JAG1, SEMA7A, GLDN, AVPR1B, COA6, PEX3, OXSM, RFESD, PHEX, EXTL3, CCDC121, MRPL15, LRRC75B, NDUFB3, GLT8D1, INTS15, ZNF584, SYCE3, NPIPB3, NPIPB4, AUH, PRPF6, PMVK, FAM170B,
NAXE, USP22, GSC2, PHIP, VDAC2, MYO1A, ZNF285, GOT2, MVD, ZBTB39, MCRIP1, PSME4, SFXN1, HDGFL2, TIMP4, ADARB1, UNC93A, CXCL14, PSMD12, CFAP299, FGF10, EIF4EBP3, PDF, LOC101928168, MYG1,
NMU, RUBCNL, HFE, SCARA3, CCNI, ZNF391, PKN2, AGTPBP1, HNRNPR, S100PBP, BBLN, C19orf12, TRIO, SLC38A2, RAB11FIP2, ECHDC1, SRD5A3, CST3, OBSL1, AKAP9, ITGB5, SHARPIN, PXYLP1, SALL1, PCDHB1

Set: bone marrow
The soft, fatty, vascular tissue that fills most bone cavities and is the source of red blood cells and many white blood cells. (BRENDA Tissue and Enzyme Source Ontology, BTO_0000141)
